Organism: Danio rerio
Source: Alliance of Genome Resources disease annotations
Further genes annotated only to more specific terms: 482
Evidence codes: IEA electronic annotation

Associated genes (33):
- ace (angiotensin I converting enzyme (peptidyl-dipeptidase A) 1): marker via orthology, IEA based on ACE (Hsa)
- apoea (apolipoprotein Ea): implicated via orthology, IEA based on APOE (Hsa)
- apoeb (apolipoprotein Eb): implicated via orthology, IEA based on APOE (Hsa)
- arhgap44a (Rho GTPase activating protein 44a): marker via orthology, IEA based on ARHGAP44 (Hsa)
- arhgap44b (Rho GTPase activating protein 44b): marker via orthology, IEA based on ARHGAP44 (Hsa)
- chrna3 (cholinergic receptor, nicotinic, alpha 3): implicated via orthology, IEA based on CHRNA3 (Hsa)
- crkl (CRK like proto-oncogene, adaptor protein): marker via orthology, IEA based on CRKL (Hsa)
- ctnnb1 (catenin beta 1): implicated via orthology, IEA based on Ctnnb1 (Rno)
- ctnnb2 (catenin, beta 2): implicated via orthology, IEA based on Ctnnb1 (Rno)
- cyp24a1 (cytochrome P450 family 24 subfamily A member 1): implicated via orthology, IEA based on CYP24A1 (Hsa)
- dnmt1 (DNA methyltransferase 1): implicated via orthology, IEA based on Dnmt1 (Rno)
- dnmt3aa (DNA methyltransferase 3 alpha a): implicated via orthology, IEA based on Dnmt3a (Rno)
- dnmt3ab (DNA methyltransferase 3 alpha b): implicated via orthology, IEA based on Dnmt3a (Rno)
- ercc1 (ERCC excision repair 1, endonuclease non-catalytic subunit): implicated via orthology, IEA based on Ercc1 (Rno)
- foxa1 (forkhead box A1): implicated via orthology, IEA based on FOXA1 (Hsa)
- jak2a (Janus kinase 2a): marker via orthology, IEA based on JAK2 (Hsa)
- jak2b (Janus kinase 2b): marker via orthology, IEA based on JAK2 (Hsa)
- map2k7 (mitogen-activated protein kinase kinase 7): implicated via orthology, IEA based on MAP2K7 (Hsa)
- mdc1 (mediator of DNA damage checkpoint 1): marker via orthology, IEA based on MDC1 (Hsa)
- mlh1 (mutL homolog 1, colon cancer, nonpolyposis type 2 (E. coli)): implicated via orthology, IEA based on Mlh1 (Rno)
- sox9a (SRY-box transcription factor 9a): implicated via orthology, IEA based on SOX9 (Hsa)
- sox9b (SRY-box transcription factor 9b): implicated via orthology, IEA based on SOX9 (Hsa)
- strap (serine/threonine kinase receptor associated protein): implicated via orthology, IEA based on STRAP (Hsa)
- tuba1a (tubulin, alpha 1a): implicated via orthology, IEA based on TUB3 (Sce)
- tuba1b (tubulin, alpha 1b): implicated via orthology, IEA based on TUB3 (Sce)
- tuba2 (tubulin, alpha 2): implicated via orthology, IEA based on TUB3 (Sce)
- tuba4l (tubulin, alpha 4 like): implicated via orthology, IEA based on TUB3 (Sce)
- tuba5 (tubulin alpha 5): implicated via orthology, IEA based on TUB3 (Sce)
- tuba7l (tubulin, alpha 7 like): implicated via orthology, IEA based on TUB3 (Sce)
- tuba8l2 (tubulin, alpha 8 like 2): implicated via orthology, IEA based on TUB3 (Sce)
- tuba8l3 (tubulin, alpha 8 like 3): implicated via orthology, IEA based on TUB3 (Sce)
- tuba8l4 (tubulin, alpha 8 like 4): implicated via orthology, IEA based on TUB3 (Sce)
- tuba8l5 (tubulin, alpha 8 like 5): implicated via orthology, IEA based on TUB3 (Sce)

Disease: lung carcinoma
A lung cancer that has material basis in abnormally proliferating cells derives from epithelial cells and is located in the lungs and has symptom cough and has symptom chest discomfort or pain and has symptom weight loss and has symptom hemoptysis.
Identifier: DOID:3905
Synonyms: carcinoma of lung
Parent terms: is a lung cancer; is a carcinoma
Child terms with annotated genes: lung pleomorphic carcinoma (4); lung non-small cell carcinoma (476); lung small cell carcinoma (63); asbestos-related lung carcinoma (5)
